Organism: Homo sapiens
Source: DGIdb

Targets (4):
- BAZ2B (bromodomain adjacent to zinc finger domain 2B): DTC
- GMNN (geminin DNA replication inhibitor): DTC
- HSP90AA1 (heat shock protein 90 alpha family class A member 1): DTC
- PAX8 (paired box 8): DTC

Compound: GNF-PF-4967
